# phloem or xylem histogenesis

Organism: Arabidopsis thaliana
Source: Gene Ontology annotations
Aspect: biological process
Evidence codes: IBA biological aspect of ancestor; IDA direct assay; IEA electronic annotation; IEP expression pattern; IGI genetic interaction; IMP mutant phenotype

The process whose specific outcome is the progression of phloem and/or xylem over time, from formation to the mature structure. An example of this process is found in Arabidopsis thaliana.

Genes annotated directly (60):
- ACS5 (ACC synthase 5): acts upstream of or within, IMP PMID:23166504
- EMB1444 (basic helix loop helix (bHLH) DNA-binding superfamily protein): involved in, IMP PMID:41001842
- TAR2 (tryptophan aminotransferase related 2): acts upstream of or within, IGI with TAA1 PMID:18394997
- ORA47 (Integrase-type DNA-binding superfamily protein): acts upstream of or within, IEP PMID:23166504
- HCA2 (Dof-type zinc finger DNA-binding family protein): acts upstream of or within, IMP PMID:19915089 | involved in, IBA
- DOT2 (SART-1 family): acts upstream of or within, IMP PMID:18643975
- CYCA2;1 (cyclin a2;1): acts upstream of or within, IGI with CYCA2;4, CYC3B PMID:21772250
- DOT5 (C2H2-like zinc finger protein): acts upstream of or within, IMP PMID:18643975
- GN (sec7 domain-containing protein): acts upstream of or within, IMP PMID:10887076
- APC10 (anaphase promoting complex 10): acts upstream of or within, IMP PMID:19336465
- AT5G14510 (ARM repeat superfamily protein): acts upstream of or within, IEP PMID:30466575; IMP PMID:30466575
- WOX14 (WUSCHEL related homeobox 14): acts upstream of or within, IMP PMID:23578929; IMP PMID:28218997
- ACL5 (S-adenosyl-L-methionine-dependent methyltransferases superfamily protein): acts upstream of or within, IMP PMID:15894745
- LBD4 (LOB domain-containing protein 4): acts upstream of or within, IDA PMID:31806676
- TMO6 (TARGET OF MONOPTEROS 6): acts upstream of or within, IDA PMID:31806676
- AT1G08590 (Leucine-rich receptor-like protein kinase family protein): acts upstream of or within, IMP PMID:17570668; IMP PMID:23578929 | involved in, IBA; IEA
- CUL1 (cullin 1): acts upstream of or within, IMP PMID:23319550
- ERF11 (ERF domain protein 11): acts upstream of or within, IEP PMID:23166504
- AT2G32280 (GPI inositol-deacylase C, putative (DUF1218)): acts upstream of or within, IMP PMID:25149602
- ERF2 (ethylene responsive element binding factor 2): acts upstream of or within, IEP PMID:23166504
- ERF-1 (ethylene responsive element binding factor 1): acts upstream of or within, IEP PMID:23166504
- EIN2 (NRAMP metal ion transporter family protein): acts upstream of or within, IMP PMID:23166504
- AT4G34840 (Phosphorylase superfamily protein): acts upstream of or within, IGI with MTN1 PMID:22345506
- ERF104 (ethylene response factor 104): acts upstream of or within, IEP PMID:23166504
- DOT3 (Phototropic-responsive NPH3 family protein): acts upstream of or within, IMP PMID:18643975
- CLE44 (CLAVATA3/ESR-RELATED 44): acts upstream of or within, IDA PMID:16902140 | involved in, IEA
- APC6 (anaphase promoting complex 6): acts upstream of or within, IMP PMID:19336465
- AT4G28650 (Leucine-rich repeat transmembrane protein kinase family protein): acts upstream of or within, IMP PMID:17570668; IMP PMID:23578929 | involved in, IBA; IEA
- PXY (Leucine-rich repeat protein kinase family protein): acts upstream of or within, IEP PMID:23166504; IMP PMID:23578929
- HK2 (histidine kinase 2): involved in, IMP PMID:19622803; IEA
- AT3G15770 (uncharacterized protein): acts upstream of or within, IMP PMID:23166504
- 5PTASE13 (Endonuclease/exonuclease/phosphatase family protein): acts upstream of or within, IMP PMID:16299182
- SFC (ARF GTPase-activating protein): acts upstream of or within, IMP PMID:10887076
- ER: acts upstream of or within, IMP PMID:23578929
- TGH (SWAP (Suppressor-of-White-APricot)/surp domain-containing protein): acts upstream of or within, IMP PMID:16024589
- ERF6 (ethylene responsive element binding factor 6): acts upstream of or within, IEP PMID:23166504
- DOT4 (Pentatricopeptide repeat (PPR) superfamily protein): acts upstream of or within, IMP PMID:18643975
- RRTF1 (redox responsive transcription factor 1): acts upstream of or within, IEP PMID:23166504
- EPC1 (Nucleotide-diphospho-sugar transferases superfamily protein): acts upstream of or within, IMP PMID:16045474
- AT5G47440 (auxin canalization protein (DUF828)): involved in, IBA
- WOX4 (WUSCHEL related homeobox 4): acts upstream of or within, IEP PMID:23166504; IMP PMID:23578929 | involved in, IEA
- MTN1 (methylthioadenosine nucleosidase 1): acts upstream of or within, IGI with AT4G34840 PMID:22345506
- DOT1 (Glycine-rich protein family): acts upstream of or within, IMP PMID:18643975
- CKI1: involved in, IMP PMID:19622803
- MYB61 (myb domain protein 61): acts upstream of or within, IMP PMID:22708996
- CLE42 (CLAVATA3/ESR-RELATED 42): acts upstream of or within, IMP PMID:20147378 | involved in, IEA
- ACS6 (1-aminocyclopropane-1-carboxylic acid (acc) synthase 6): acts upstream of or within, IEP PMID:23166504
- TAA1 (uncharacterized protein): acts upstream of or within, IGI with TAR2 PMID:18394997
- HK3 (histidine kinase 3): involved in, IMP PMID:19622803; IEA
- AT5G43870 (auxin canalization protein (DUF828)): involved in, IBA
- EXGT-A3 (endoxyloglucan transferase A3): acts upstream of or within, IMP PMID:15860011
- ETR1 (Signal transduction histidine kinase, hybrid-type, ethylene sensor): acts upstream of or within, IMP PMID:23166504
- AT3G22810 (auxin canalization protein (DUF828)): involved in, IBA
- BAT1: acts upstream of or within, IMP PMID:23020607
- FKD1 (FORKED 1): acts upstream of or within, IMP PMID:12925595 | involved in, IBA
- AT5G40830 (S-adenosyl-L-methionine-dependent methyltransferases superfamily protein): acts upstream of or within, IMP PMID:27322968
- CLE22 (CLAVATA3/ESR-RELATED 22): acts upstream of or within, IMP PMID:23321419
- CLE41 (CLAVATA3/ESR-RELATED 41): acts upstream of or within, IDA PMID:16902140; IMP PMID:23166504; IMP PMID:23578929 | involved in, IEA
- ATHB-15 (Homeobox-leucine zipper family protein / lipid-binding START domain-containing protein): acts upstream of or within, IMP PMID:15773855
- XRN4 (exoribonuclease 4): acts upstream of or within, IMP PMID:23166504

Further genes annotated to more specific terms (77):
- ANAC026 (NAC (No apical meristem) domain transcriptional regulator superfamily protein)
- AO1
- APL (Homeodomain-like superfamily protein)
- AT1G08760 (GPI-anchored adhesin-like protein, putative (DUF936))
- AT1G29950 (basic helix-loop-helix (bHLH) DNA-binding superfamily protein)
- AT1G50930 (Serine/Threonine-kinase)
- AT1G64625 (Serine/threonine-protein kinase WNK (With No Lysine)-like protein)
- AT1G67790 (sieve element occlusion protein)
- AT2G23450 (Protein kinase superfamily protein)
- AT2G23950 (Leucine-rich repeat protein kinase family protein)
- AT2G38070 (LOW protein: UPF0503-like protein, putative (DUF740))
- AT2G44830 (Protein kinase superfamily protein)
- AT3G01300 (Protein kinase superfamily protein)
- AT3G12730 (Homeodomain-like superfamily protein)
- AT3G15380 (Plasma-membrane choline transporter family protein)
- AT3G20557 (uncharacterized protein)
- AT3G21710 (uncharacterized protein)
- AT3G28690 (Protein kinase superfamily protein)
- AT4G25320 (AT hook motif DNA-binding family protein)
- AT5G01170 (hypothetical protein (DUF740))
- AT5G06610 (lipase (DUF620))
- AT5G15080 (Protein kinase superfamily protein)
- AT5G51590 (AT hook motif DNA-binding family protein)
- AT5G54790 (CTD small phosphatase-like protein)
- BAM3 (Leucine-rich receptor-like protein kinase family protein)
- BRX (DZC (Disease resistance/zinc finger/chromosome condensation-like region) domain containing protein)
- CLE10 (CLAVATA3/ESR-RELATED 10)
- CLE11 (CLAVATA3/ESR-RELATED 11)
- CLE13 (CLAVATA3/ESR-RELATED 13)
- CLE14 (CLAVATA3/ESR-RELATED 14)
- CLE16 (CLAVATA3/ESR-RELATED 16)
- CLE17 (CLAVATA3/ESR-RELATED 17)
- CLE18 (CLAVATA3/ESR-RELATED 18)
- CLE20 (CLAVATA3/ESR-RELATED 20)
- CLE21 (CLAVATA3/ESR-RELATED 21)
- CLE25 (CLAVATA3/ESR-RELATED 25)
- CLE26 (CLAVATA3/ESR-RELATED 26)
- CLE40 (CLAVATA3/ESR-RELATED 40)
- CLE45 (CLAVATA3/ESR-RELATED 45)
- CLE8 (CLAVATA3/ESR-RELATED 8)
- CLE9 (CLAVATA3/ESR-RELATED 9)
- CLV2 (Leucine-rich repeat (LRR) family protein)
- CRN (Protein kinase superfamily protein)
- DAR2 (DA1-related protein 2)
- ELF5A-1 (eukaryotic elongation factor 5A-1)
- ET2 (effector of transcription2)
- EXO70A1 (exocyst subunit exo70 family protein A1)
- HB-8 (homeobox-leucine zipper protein ATHB-8)
- HP6 (histidine phosphotransfer protein 6)
- IQD13 (IQ-domain 13)
- IQD14 (IQ-domain 14)
- JLO (Lateral organ boundaries (LOB) domain family protein)
- KINESIN-13A (P-loop containing nucleoside triphosphate hydrolases superfamily protein)
- KNAT1 (homeobox knotted-like protein)
- KNAT7 (homeobox knotted-like protein)
- LBD18 (LOB domain-containing protein 18)
- LHW (transcription factor-like protein)
- NAC005 (NAC domain containing protein 5)
- NAC007 (NAC 007)
- NAC076 (NAC domain containing protein 76)
- NAC083 (NAC domain containing protein 83)
- NAC097 (NAC domain containing protein 97)
- NAC101 (NAC-domain protein 101)
- NAC105 (NAC domain containing protein 105)
- NCRK (Protein kinase superfamily protein)
- OPS (LOW protein: UPF0503-like protein, putative (DUF740))
- PRX52 (Peroxidase superfamily protein)
- RABG3B (RAB GTPase homolog G3B)
- REV (Homeobox-leucine zipper family protein / lipid-binding START domain-containing protein)
- RPL (POX (plant homeobox) family protein)
- SEOa (sieve element occlusion protein)
- SEOR1 (sieve element occlusion amino-terminus protein)
- VND1 (vascular related NAC-domain protein 1)
- VND7 (vascular related NAC-domain protein 7)
- XND1 (xylem NAC domain 1)
- XYP1 (Bifunctional inhibitor/lipid-transfer protein/seed storage 2S albumin superfamily protein)
- XYP2 (Bifunctional inhibitor/lipid-transfer protein/seed storage 2S albumin superfamily protein)

Identifier: GO:0010087
Synonyms: vascular tissue histogenesis
Parent terms: is a plant gross anatomical part developmental process
Child terms with annotated genes: phloem development (37); xylem development (52)
